Organism: Schizosaccharomyces pombe
Source: Gene Ontology annotations
Aspect: molecular function
Evidence codes: EXP inferred from experiment; IBA biological aspect of ancestor; IDA direct assay; IEA electronic annotation; IPI physical interaction; ISM sequence model

Genes annotated directly (8):
- atg44 (mitofissin Atg44): enables, EXP PMID:37192628
- bqt4 (integral nuclear inner membrane protein Bqt4): enables, IDA (has input ChEBI:16337) PMID:38825008; IPI with ChEBI:16337, ChEBI:28494 PMID:38825008
- fis1 (protein Fis1): enables, IBA
- hob1 (BAR adaptor protein Hob1): contributes to, IBA
- hob3 (BAR adaptor protein Hob3): contributes to, IBA
- ltc1 (sterol transfer protein Ltc1): enables, EXP (part of intermembrane sterol transfer) PMID:32320462
- mid1 (anillin-related medial ring protein Mid1): enables, EXP PMID:15572668
- myo1 (myosin I myo1): enables, EXP PMID:37531259

Genes annotated directly: enables, ISM (18):
SPOM_SPBC19C2.10 sck1 pob1 rgf3 gad8 scd1 cnt6 pck1 sec73 mug137 mug56 ltc2 sec74 pck2 shk2 meu6 SPOM_SPCC1494.08C rga2

Genes annotated directly: enables, IEA; IBA (5):
- tcb3 (tricalbin)
- nvj2 (uncharacterized protein)
- mmm1 (ERMES complex subunit Mmm1)
- coq9 (ubiquinone biosynthesis protein Coq9)
- tcb1 (tricalbin, C2 domain protein (phospholipid binding) ER-plasma membrane tethering protein Tcb1)

Genes annotated directly: enables, IEA (9):
osh6, oss1, osh41, osh2, mdm12, osh42, mdm34, osh3, tcb2

Further genes annotated to more specific terms (69):
nup40 spn2 psd3 sec3 vps17 atg24 acb1 pcy1 fab1 end4 yap18 atg2 ksg1 npc2 vps1302 shd1 its3 scs2 mvp1 atg2402 rtn1 pld1 snx41 SPOM_SPBC887.12 ync13
vps36 sin1 tam41 bzz1 pep7 scs22 atg1802 pib1 sst4 atg1801 num1 atg20 spn5 imp2 ste7 SPOM_SPCC297.05 mid2 nsp1 opy1 syt22 pom1 vps1301 atg8 svf1 cdc15
dap1 gle1 cut8 ent3 pub1 ent1 fic1 scp1 spo7 rng10 atg1803 snx3 pub3 exo70 gpp74 cnt5 rgf1 duc1 cdr2

GO term: lipid binding
Binding to a lipid.
Identifier: GO:0008289
Parent terms: is a binding
Child terms with annotated genes: steroid binding (11); phospholipid binding (67); diacylglycerol binding (2); sphingolipid binding (2); fatty acid derivative binding (1)
